biosynthetic process of antibacterial peptides active against Gram-negative bacteria
Rattus norvegicus, Gene Ontology annotations

The chemical reactions and pathways resulting in the formation of an antibacterial peptide with activity against Gram-negative bacteria.

Identifier: GO:0002812
Parent terms: is a antibacterial peptide biosynthetic process; part of defense response to Gram-negative bacterium
Aspect: biological process
Evidence codes: IEA electronic annotation

Genes annotated directly (1):
- Elane (elastase, neutrophil expressed): involved in, IEA
